Gene list: Glycocalyx
Species: Homo sapiens
Database: Enrichr library Jensen COMPARTMENTS
Set type: proteins located in a subcellular compartment
Resource: http://compartments.jensenlab.org/

Genes (195):
ACE ADAMTS10 ADAMTS3 ADAMTS6 ADCY4 AK2 ALB ANGPT1 ANGPT2 ANKRD17 ANXA13 AOC3 APOE AQP10 B3GALNT1 BEND3 BLNK BLOC1S2 BTN1A1 C1GALT1 C1GALT1C1 C3 CA10 CADM1 CCL2
CD209 CD40LG CD44 CD68 CD79A CDK2AP1 CEACAM1 CEACAM5 CEACAM6 CEACAM7 CHRM3 CHST11 CHST15 CHST3 CIART CNTN3 COL5A1 CPAMD8 CPN1 CSGALNACT1 CTSL CXADR CXCL8 CYP11B2 DEFB1
DEFB126 DEFB4A EML1 ENTPD5 ESAM F2 F3 FCGBP FCGR2A FUT1 GCNT2 GCNT4 GPC1 GYPA HELLS HMGA2 HS3ST3A1 HSPG2 HTRA3 HYAL2 ICAM1 ICAM2 IER3IP1 IL10 IL13
IL1B IL6 IMPG1 IMPG2 INS ISX ITIH1 ITIH2 ITIH3 KLK3 KNG1 LALBA LARGE-AS1 LAX1 LGALS3 LGALS7 LGALS7B LRBA LRP5 LRSAM1 LUC7L3 LUM LXN MAK MAML2
MGAM MGAT4C MINPP1 MLEC MMAA MMP2 MMP9 MSLNL MUC1 MUC12 MUC13 MUC15 MUC16 MUC17 MUC2 MUC20 MUC4 MUC5AC MUC6 MUC7 NDST1 NDST2 NMNAT1 NOS3 NT5M
PGP PKD1P1 PLAT PMM1 PODXL PRG4 PROCR RNF217-AS1 RPIA RPRD1A RPS23 RRBP1 SAMHD1 SCGB1D2 SDC1 SDC2 SDC3 SDC4 SELE SELL SELP SELPLG SERPINC1 SERPINE1 SFTPA2
SIGLEC11 SIRPB1 SIX4 SLC22A4 SLC9A1 SNORA54 SOD3 SPN ST3GAL1 ST3GAL2 ST3GAL3 ST3GAL4 ST6GAL1 STAP2 SULT1A2 SULT1A3 SUMF2 TEK TENM2 TEX101 TFPI TGFB1 TGM6 THBD TLR4
TMEM79 TMPRSS15 TNF TNFAIP6 TNFRSF14 TNFSF13B TREM2 TRIM35 UBASH3A USP39 VCAN VEGFA VWF WTIP XK ZG16 ZP1 ZP2 ZP3 ZP4
